nephronophthisis 4
Rattus norvegicus, Rat Genome Database disease ontology annotations

A nephronophthisis that has material basis in mutation in the NPHP4 gene on chromosome 1p36.31.

Identifier: DOID:0111115
Synonyms: juvenile nephronophthisis 4; NPHP4
Parent terms: is a nephronophthisis
Evidence codes: ISO sequence orthology; ISS sequence or structural similarity

Genes annotated directly (1):
- Nphp4 (nephrocystin 4): ISO from CTD; ISO from OMIM; ISO from ClinVar PMID:12205563; 4 more
